Organism: Homo sapiens
Source: Enrichr library Enrichr Users Contributed Lists 2020
Set type: gene lists contributed by users
Resource: https://maayanlab.cloud/Enrichr

Genes (928):
ABAT, ABCA17P, ABCA2, ABCA6, ABCA8, ABCA9, ABCB1, ABCC6, ABCC8, ABCG2, ABLIM3, ABRACL, ACACB, ACADS, ACADSB, ACKR3, ACOT7, ACRV1, ACSM1, ACSM5, ACVR1C, ADAM33, ADAMTS1, ADAMTS5, ADAMTS8,
ADCY4, ADCY5, ADCYAP1R1, ADGRD1, ADGRF5, ADGRL4, ADGRV1, ADRB2, AFAP1L2, AFF1, AFF3, AGR3, AGTR1, AHNAK, AK5, AKAP12, AKAP6, ALB, ALDH1A2, ALDH1L1, ALOX15B, ALYREF, ANGPT4, ANGPTL1, ANK2,
ANKRD29, ANLN, ANO1, AOC3, APOB, AQP7, AQP7B, AQP7P3, AR, ARHGAP11A, ARHGAP20, ARHGAP26, ARHGAP6, ARHGEF15, ARHGEF38, ARHGEF39, ARID5A, ARID5B, ARRB1, ARRDC3, ARTN, ASF1B, ASPA, ASPM, ATAD2,
ATF3, ATOH8, ATP1A2, AUNIP, AURKA, AURKB, AVPR2, B3GALT5, BAG2, BCAS1, BCL2, BCL2L12, BIRC5, BLM, BMX, BOP1, BRIP1, BTG2, BTNL9, BUB1, BUB1B, C1QTNF9, C1QTNF9B, C2CD4B, CA4,
CA9, CAB39L, CACHD1, CACNA2D1, CACNG2, CALCA, CAPN11, CASP12, CATSPERQ, CAV1, CAVIN1, CAVIN2, CAVIN4, CBX2, CBX7, CCDC150, CCDC167, CCDC170, CCDC178, CCDC185, CCL11, CCL13, CCL28, CCL7, CCL8,
CCM2L, CCNA2, CCNB1, CCNB2, CCNE1, CCNE2, CD248, CD300LG, CD34, CD36, CDC14A, CDC20, CDC25A, CDC25C, CDC45, CDC6, CDC7, CDCA2, CDCA3, CDCA5, CDCA7, CDCA8, CDH5, CDK1, CDKN2A,
CDKN3, CDT1, CENPA, CENPE, CENPF, CENPI, CENPK, CENPL, CENPM, CENPN, CENPO, CENPU, CENPW, CEP126, CEP55, CEP68, CES1, CES1P1, CES2, CFAP69, CFD, CFH, CGNL1, CHAC2, CHAD,
CHAF1B, CHEK1, CHEK2, CHRDL1, CHRNA5, CIDEC, CIP2A, CIRBP, CIT, CITED1, CKAP2, CKAP2L, CKS1B, CKS2, CLDN11, CLDN19, CLDN5, CLDN6, CLEC14A, CLEC3B, CLEC5A, CLIC5, CLSPN, CLSTN2, CMA1,
CMYA5, CNIH2, CNN1, COA6, COL10A1, COL11A1, COL6A6, COMTD1, COX20, COX7A1, CPB1, CPE, CPED1, CRB2, CRHBP, CRIM1, CRY2, CRYBG2, CSN1S1, CSN2, CSRNP1, CSRNP3, CTDSP1, CTHRC1, CTPS1,
CTXN1, CUX2, CX3CL1, CX3CR1, CXCL1, CXCL12, CXCL14, CXCL2, CXCL3, CYB5D2, CYBRD1, CYP1A1, CYP2A13, CYP2A6, CYP2A7, DAB2IP, DACH1, DALRD3, DBF4, DCAF13, DCLK1, DCN, DDIAS, DDX39A, DEPDC1,
DEPDC1B, DEPDC7, DES, DGLUCY, DHCR7, DIAPH3, DIXDC1, DKK3, DLGAP2, DLGAP5, DLX5, DMXL1, DNA2, DNAH14, DNAJB11, DNAJC12, DNAJC18, DNAJC9, DNALI1, DOC2B, DONSON, DPP4, DPT, DRP2, DSCAML1,
DSCC1, DST, DTL, DUSP1, E2F1, E2F2, E2F7, E2F8, EBF1, EBF3, ECE2, ECM2, ECSCR, ECT2, EEPD1, EFCC1, EGF, EGR1, EGR3, EHD2, ELOVL5, EMCN, EME1, EN1, ENPP2,
EPAS1, EPYC, ERBB4, ERCC6L, ERFE, ESAM, ESCO2, ESPL1, ESR1, ESRRB, EXO1, EZH2, FAIM2, FAM110D, FAM13A, FAM13B, FAM13C, FAM161B, FAM162B, FAM241A, FAM47E, FAM47E-STBD1, FANCA, FANCB, FANCI,
FAXDC2, FBN2, FBXO43, FEN1, FER1L5, FGF1, FGF10, FHL1, FHL5, FLAD1, FMO5, FOS, FOSB, FOXA1, FOXD1, FOXI2, FOXM1, FRY, FSIP1, FTO, FXYD1, FYCO1, FZD4, GABRD, GAL,
GALNT15, GAS2L3, GATA2, GATA3, GBX2, GCNT4, GDF10, GGH, GHR, GIMAP8, GINS1, GINS4, GIPC1, GIPC2, GJB1, GJB2, GLB1L3, GLDN, GLRA3, GLRA4, GLRX2, GLYAT, GNG11, GPAM, GPD1,
GPD1L, GPHRA, GPHRB, GPIHBP1, GPR146, GPR19, GPR84, GPR88, GPRIN1, GPSM2, GPX3, GREM2, GRIA1, GRIA4, GRIK1, GRIK3, GSN, GSTM1, GSTM3, GSTM5, GTSE1, HASPIN, HBA1, HBA2, HBB,
HBD, HCAR1, HDGF, HEPACAM2, HES6, HIF3A, HJURP, HLF, HMGB3, HMGCS2, HMMR, HOGA1, HOMER3, HOXA5, HOXD3, HOXD8, HOXD9, HPX, HRC, HSD17B13, HSD17B6, HSPA12B, HSPB6, HSPB7, HSPB8,
IBSP, IGDCC3, IGF2, IGFBP6, IGSF10, IL11RA, IL20RA, IL36RN, IL4I1, IL6, IL6ST, INAVA, INMT, INPP4B, INPP5J, IQCN, IQGAP2, IQGAP3, IQUB, IRX2, ITIH2, ITIH5, ITM2A, ITPR1, JAM2,
JAM3, JPH1, JPT1, JUND, KCNC2, KCND3, KCNE1, KCNG1, KCNIP2, KCNMA1, KCTD12, KIF11, KIF14, KIF15, KIF18A, KIF18B, KIF20A, KIF23, KIF24, KIF2C, KIF4A, KIF4B, KIFC1, KIT, KL,
KLB, KLF2, KLF4, KLF9, KLHDC1, KLHDC7A, KLHL29, KLK1, KNL1, KNSTRN, KPNA2, KREMEN2, KRT222, LAMA2, LAMA3, LDB2, LDB3, LDHD, LDLRAD2, LEMD1, LEP, LEPR, LFNG, LGI4, LHFPL6,
LIFR, LIMS2, LIN7A, LMNB1, LMOD1, LRFN4, LRFN5, LRIG1, LRP8, LRRC2, LRRN4CL, LSM4, LTBP4, LYPD1, LYPD6, LYVE1, MAB21L1, MAD2L1, MAMDC2, MAPT, MAST4, MATN2, MCM10, MCM4, MED30,
MELK, MEOX2, MFAP2, MFAP4, MGAT4C, MGLL, MIOX, MIR22HG, MIR9-2HG, MKI67, MKRN3, MLPH, MMD, MMP11, MMRN1, MMRN2, MND1, MOCS1, MPPED1, MRGPRF, MRPL12, MRPL13, MRPL14, MRPL15, MTBP,
MTFP1, MTFR2, MTHFD1L, MTHFD2, MTURN, MUC6, MYBL2, MYCT1, MYH11, MYL7, MYLK2, MYOC, MYOCD, MYOM2, MYRIP, N4BP2L1, NATD1, NBR1, NCAPG, NCAPH, NDC80, NDST1, NECAB1, NEIL3, NEK10,
NEK2, NGFR, NHLRC4, NISCH, NKAPL, NME1, NMU, NOSTRIN, NOTCH4, NOVA1, NPR1, NPY2R, NR3C1, NR3C2, NR5A2, NRIP2, NTN4, NTRK2, NUF2, NUSAP1, OGN, OIP5, OPRK1, OR2B6, ORC1,
ORC6, OTX1, OXTR, P4HA3, PAFAH1B3, PALM, PAMR1, PAPPA2, PAQR4, PARPBP, PBK, PCDH19, PCDHGB7, PCLAF, PCNA, PCSK1N, PDE2A, PDE5A, PDE8B, PDGFA, PDGFD, PDLIM3, PDSS1, PDZD4, PDZK1,
PDZK1P1, PEAR1, PECAM1, PER1, PER2, PFDN2, PGLYRP4, PGM5, PGR, PHYHD1, PHYHIP, PI16, PIF1, PIGR, PIK3C2G, PIMREG, PIP, PITX1, PJA2, PKMYT1, PLAC9, PLAT, PLAUR, PLCXD3, PLIN1,
PLK1, PLK4, PLPP1, PLPP3, PLPP4, PLSCR4, PMEL, PNPLA2, POC1A, POLE2, POLQ, PPARG, PPP1R12B, PPP1R14B, PPP1R3C, PRC1, PRDM13, PRDM16, PRELID3A, PREX2, PRIM2, PRR11, PRR19, PRR7, PSAT1,
PSMB4, PSMD14, PSRC1, PTGER3, PTN, PTPRB, PTTG1, PTTG2, PTTG3P, PYGM, RAB27B, RABEP1, RACGAP1, RAD51, RAD51AP1, RAD54B, RAD54L, RAI2, RAMP2, RAPGEF3, RARA, RASL10A, RASSF6, RBMS3, RBP4,
RCOR2, RDH5, RDM1, RECQL4, RFC4, RGS6, RHOB, RIPK2, RNASEH2A, ROBO4, RPH3AL, RPL39L, RPS6KA5, RRAD, RRM2, RTL5, RUMY1, RUMY2, RUMY3, RUMY4, RUNDC3B, RUNX1T1, RXRG, S1PR1, SACK1D,
SALL4, SAMD5, SASH1, SCARA5, SCN11A, SCN2B, SCN3A, SCN3B, SCN4A, SCN4B, SCN7A, SCNM1, SCT, SCUBE2, SCX, SEC61A2, SEMA3G, SEMA5A, SFTPA1, SFTPA2, SFTPB, SGO1, SGO2, SH3BGRL2, SH3D19,
SHCBP1, SHE, SIDT1, SIGLEC15, SIM2, SKA1, SKA3, SLC14A1, SLC16A12, SLC16A3, SLC17A7, SLC19A3, SLC24A2, SLC25A19, SLC2A4, SLC39A4, SLC39A6, SLC40A1, SLC46A1, SLC4A8, SLC52A1, SLC52A2, SLC6A9, SLC7A2, SLC7A5,
SLCO1A2, SLIT3, SMC1B, SMIM10, SMIM10L2A, SMIM10L2B, SMIM14, SMIM31, SMOX, SMYD1, SNCG, SNX33, SOCS2, SOCS3, SORBS1, SOX17, SOX18, SOX7, SPAG5, SPARCL1, SPATA18, SPC24, SPC25, SPDL1, SPRY1,
SQLE, SRARP, SRPX, STAB2, STARD9, STAT5A, STC2, STEAP2, STEAP4, STIL, STK32B, STMN1, SULT1C3, SULT1C4, SUV39H2, SVEP1, SYNE3, SYNPO2, SYTL2, SYTL5, TACC1, TACC3, TAL1, TAT, TBC1D31,
TBC1D9, TCEAL7, TEDC2, TEK, TENM2, TESC, TFF1, TFPI, TFR2, TGFBR2, TGFBR3, THBD, THRA, THRB, THRSP, THSD1, THSD4, TICRR, TIMP4, TINAGL1, TK1, TMEM150C, TMEM178A, TMEM232, TMEM255A,
TMEM37, TMEM45B, TMEM81, TMEM88, TMTC1, TNFSF12, TNFSF12-TNFSF13, TNS1, TNS2, TNXA, TNXB, TONSL, TOP2A, TPO, TPPP, TPPP3, TPSG1, TPX2, TRAIP, TRIM56, TRIM59, TRIP13, TRMT9B, TROAP, TRPA1,
TRPC6, TSHZ2, TSPAN7, TTC12, TTC28, TTC36, TTC6, TTK, TUBA1C, TUBB3, TXNIP, TYMS, UBE2C, UBE2S, UBE2T, UBXN10, UGT2B10, UGT2B11, UGT2B15, UGT2B17, UGT2B28, UGT2B4, UGT2B7, UHRF1, ULBP1,
ULBP2, ULBP3, USHBP1, USP53, UTRN, VAMP2, VEGFD, VGF, VIPR1, VPS72, VWF, WDR62, WDR76, XIRP1, XRCC2, YIF1B, ZBTB16, ZBTB4, ZCCHC24, ZFP36, ZFP36L2, ZIC1, ZNF106, ZNF395, ZNF423,
ZNF483, ZWILCH, ZWINT

Set: Gene expression of basal like BRCA in Black women
